Organism: Homo sapiens
Source: miEAA, NPInter mature

microRNAs (7):
hsa-miR-326, hsa-miR-874-3p, hsa-miR-3139, hsa-miR-493-5p, hsa-miR-665, hsa-miR-431-5p, hsa-miR-330-3p

microRNA set: ZNF195
